GO term: WASH complex
Species: Dictyostelium discoideum
Database: Gene Ontology annotations
Description: A protein complex that localizes at the surface of endosomes, where it recruits and activates the Arp2/3 complex to induce actin polymerization. In human, the WASH complex is composed of F-actin-capping protein subunits alpha and beta, WASH1, FAM21, KIAA1033, KIAA0196 and CCDC53.
Identifier: GO:0071203
Parent terms: is a protein-containing complex; part of cytoplasm
Aspect: cellular component
Evidence codes: IBA biological aspect of ancestor; IDA direct assay; IEA electronic annotation

Genes annotated directly (6):
- DDB_G0267948 (hypothetical protein): part of, IDA PMID:23369714; IEA; IBA
- DDB_G0276221 (hypothetical protein): part of, IDA PMID:23369714; IBA
- DDB_G0283355 (hypothetical protein): part of, IDA PMID:23369714; IEA; IBA
- DDB_G0288569 (hypothetical protein): part of, IDA PMID:23369714; IDA PMID:30061306; IEA; IBA
- DDB_G0291161 (hypothetical protein): part of, IDA PMID:28424231
- DDB_G0292878 (hypothetical protein): part of, IDA PMID:23369714; IEA; IBA
